Organism: Homo sapiens
Source: Orphanet rare diseases and associated genes

Associated genes (1):
- SMAD3 (SMAD family member 3): disease-causing germline mutation(s), PMID:22167769

Disease: Aneurysm-osteoarthritis syndrome
A rare, genetic, systemic disease characterized by the presence of arterial aneurysms, tortuosity and dissection throughout the arterial tree, associated with early-onset osteoarthritis (predominantly affecting the spine, hands and/or wrists, and knees) and mild craniofacial dysmorphism (incl. long face, high forehead, flat supraorbital ridges, hypertelorism, malar hypoplasia and, anomalies of the palate and uvula), as well as mild skeletal and cutaneous anomalies. Joint abnormalities, such as osteochondritis dissecans and intervertebral disc degeneration, are frequently associated. Additional cardiovascular anomalies may include mitral valve defects, congenital heart malformations, ventricular hypertrophy and atrial fibrillation.
Identifier: ORPHA:284984
Parent terms: is a Rare disease with thoracic aortic aneurysm and aortic dissection; is a Marfan syndrome and Marfan-related disorders
